microRNA set: regulation of glutamate secretion, neurotransmission (GO:1903294)
Species: Homo sapiens
Database: miEAA, GO Annotations indirect mature

microRNAs (74):
- hsa-let-7b-5p
- hsa-let-7e-5p
- hsa-miR-101-3p
- hsa-miR-124-3p
- hsa-miR-1245b-3p
- hsa-miR-1269a
- hsa-miR-1269b
- hsa-miR-1288-3p
- hsa-miR-1296-3p
- hsa-miR-130a-3p
- hsa-miR-130b-3p
- hsa-miR-132-3p
- hsa-miR-142-5p
- hsa-miR-148a-3p
- hsa-miR-148b-3p
- hsa-miR-152-3p
- hsa-miR-16-5p
- hsa-miR-181a-5p
- hsa-miR-181b-5p
- hsa-miR-181c-5p
- hsa-miR-181d-5p
- hsa-miR-1825
- hsa-miR-18a-3p
- hsa-miR-193b-3p
- hsa-miR-194-3p
- hsa-miR-199a-5p
- hsa-miR-199b-5p
- hsa-miR-19a-3p
- hsa-miR-19b-3p
- hsa-miR-212-3p
- hsa-miR-2355-3p
- hsa-miR-26a-5p
- hsa-miR-26b-5p
- hsa-miR-301a-3p
- hsa-miR-301b-3p
- hsa-miR-30a-5p
- hsa-miR-3145-3p
- hsa-miR-3161
- hsa-miR-320a-3p
- hsa-miR-320b
- hsa-miR-320c
- hsa-miR-320d
- hsa-miR-335-5p
- hsa-miR-340-5p
- hsa-miR-3666
- hsa-miR-3912-5p
- hsa-miR-4295
- hsa-miR-4429
- hsa-miR-4450
- hsa-miR-4474-3p
- hsa-miR-4515
- hsa-miR-454-3p
- hsa-miR-455-3p
- hsa-miR-4642
- hsa-miR-4646-3p
- hsa-miR-4682
- hsa-miR-4699-3p
- hsa-miR-4704-5p
- hsa-miR-4711-5p
- hsa-miR-4731-3p
- hsa-miR-4740-5p
- hsa-miR-4757-5p
- hsa-miR-4789-5p
- hsa-miR-4801
- hsa-miR-491-5p
- hsa-miR-548at-5p
- hsa-miR-5590-3p
- hsa-miR-599
- hsa-miR-6744-3p
- hsa-miR-6857-3p
- hsa-miR-6857-5p
- hsa-miR-6878-3p
- hsa-miR-8081
- hsa-miR-9-3p
